positive regulation of cell fate commitment
Arabidopsis thaliana, Gene Ontology annotations

Any process that activates, maintains or increases the frequency or rate of cell fate commitment. Cell fate commitment is the commitment of cells to specific cell fates and their capacity to differentiate into particular kinds of cells. Positional information is established through protein signals that emanate from a localized source within a cell (the initial one-cell zygote) or within a developmental field.

Identifier: GO:0010455
Parent terms: is a regulation of cell fate commitment; is a positive regulation of cell differentiation
Regulates: positively regulates cell fate commitment
Child terms with annotated genes: positive regulation of cell fate specification (2)
Aspect: biological process
Evidence codes: IMP mutant phenotype

Genes annotated directly (1):
- SMB (NAC (No Apical Meristem) domain transcriptional regulator superfamily protein): acts upstream of or within, IMP PMID:19081078

Further genes annotated to more specific terms (2):
CPC SUB
